Organism: Saccharomyces cerevisiae S288C
Source: Alliance of Genome Resources disease annotations
Evidence codes: IEA electronic annotation

Associated genes (1):
- GPI2 (phosphatidylinositol N-acetylglucosaminyltransferase): implicated via orthology, IEA based on PIGC (Hsa)

Disease: glycosylphosphatidylinositol biosynthesis defect 16
An autosomal recessive intellectual developmental disorder that has material basis in homozygous or compound heterozygous mutation in the PIGC gene on chromosome 1q23.
Identifier: DOID:0081223
Synonyms: intellectual developmental disorder, autosomal recessive 62; mental retardation, autosomal recessive 62; MRT62
Parent terms: is a autosomal recessive intellectual developmental disorder; is a Glycosylphosphatidylinositol Deficiency
